# PMC5490603 F1

Organism: Homo sapiens
Source: Enrichr library PFOCR Pathways 2023
Set type: genes read from a pathway figure of a published paper
Resource: https://pfocr.wikipathways.org/

Genes (17):
- IRAK1 (interleukin 1 receptor associated kinase 1)
- IRF3 (interferon regulatory factor 3)
- IRF7 (interferon regulatory factor 7)
- MYD88 (MYD88 innate immune signal transduction adaptor)
- TAB1 (TGF-beta activated kinase 1 (MAP3K7) binding protein 1)
- TAB2 (TGF-beta activated kinase 1 (MAP3K7) binding protein 2)
- TBK1 (TANK binding kinase 1)
- TIRAP (TIR domain containing adaptor protein)
- TLR1 (toll like receptor 1)
- TLR2 (toll like receptor 2)
- TLR4 (toll like receptor 4)
- TLR5 (toll like receptor 5)
- TLR6 (toll like receptor 6)
- TLR7 (toll like receptor 7)
- TLR9 (toll like receptor 9)
- TRAF3 (TNF receptor associated factor 3)
- TRAF6 (TNF receptor associated factor 6)

Study: PMC5490603
